Organism: Homo sapiens
Source: Harmonizome dataset COMPARTMENTS Curated Protein Localization Evidence Scores
Set type: cellular component
Association: protein-cellular component associations by integrating evidence from manual literature curation
Measurement: association by literature curation

Genes (3):
IGHA2 IGHA1 JCHAIN

Gene list: dimeric iga immunoglobulin complex
A protein complex composed of two monomeric IgA immunoglobulin complexes linked through both direct disulfide bonds and through a disulfide binded monomer of J chain acting as a bridge. Each IgA monomer consists of two identical immunoglobulin heavy chains of an IgA isotype and two identical immunoglobulin light chains, held together by disulfide bonds. Dimeric IgA is sometimes complexed additionally with secretory component, and present in the extracellular space, in mucosal areas or other tissues, or circulating in the blood or lymph. (Gene Ontology, GO_0071750)
